Organism: Danio rerio
Source: Alliance of Genome Resources disease annotations
Evidence codes: IEA electronic annotation

Associated genes (1):
- tdp1 (tyrosyl-DNA phosphodiesterase 1): implicated via orthology, IEA based on TDP1 (Hsa), Tdp1 (Mmu)

Disease: spinocerebellar ataxia with axonal neuropathy 1
A nervous system disease characterized by autosomal recessive inheritance of spinocerebellar ataxia and peripheral neuropathy that has material basis in homozygosity for a mutation in the TDP1 gene on chromosome 14q32.11.
Identifier: DOID:0090115
Synonyms: autosomal recessive spinocerebellar ataxia with axonal neuropathy 1; SCAN1; spinocerebellar ataxia type 1 with axonal neuropathy; TDP1-RELATED CONDITION
Parent terms: is a Autosomal Recessive Spinocerebellar Ataxia with Axonal Neuropathy
